# ATF1-ATF4 transcription factor complex

Organism: Mus musculus
Source: Gene Ontology annotations
Aspect: cellular component
Evidence codes: IBA biological aspect of ancestor; IDA direct assay; IEA electronic annotation; ISO sequence orthology

Transcription factor complex consisting of ATF1 and ATF4 subunits that is capable of binding to cAMP response element (CRE) (consensus: 5'-GTGACGT[AC][AG]-3') of the GRP78 (HSPA5) promoter. Involved in the ER stress response pathway.

Genes annotated directly (2):
- Atf1 (activating transcription factor 1): part of, IDA (existence overlaps response to endoplasmic reticulum stress) PMID:12871976; IEA; ISO
- Atf4 (activating transcription factor 4): part of, IDA (existence overlaps response to endoplasmic reticulum stress) PMID:12871976; IBA; IEA; ISO

Identifier: GO:1990590
Parent terms: is a RNA polymerase II transcription regulator complex
